GO term: ATP biosynthetic process
Species: Candida albicans SC5314
Database: Gene Ontology annotations
Description: The chemical reactions and pathways resulting in the formation of ATP, adenosine 5'-triphosphate, a universally important coenzyme and enzyme regulator.
Identifier: GO:0006754
Synonyms: ATP anabolism; ATP biosynthesis; ATP formation; ATP synthesis
Parent terms: is a nucleoside triphosphate biosynthetic process; is a purine ribonucleotide biosynthetic process; is a purine ribonucleoside triphosphate biosynthetic process; is a ATP metabolic process
Child terms with annotated genes: proton motive force-driven ATP synthesis (17)
Aspect: biological process
Evidence codes: IMP mutant phenotype; NAS non-traceable author statement

Genes annotated directly (5):
- ATP1 (F1F0 ATP synthase subunit alpha): acts upstream of or within, NAS PMID:15218092
- ATP17 (F1F0 ATP synthase subunit f): acts upstream of or within, NAS PMID:15218092
- FMP28: acts upstream of or within, IMP PMID:40586563
- QCR10: acts upstream of or within, IMP PMID:40586563
- STF2 (Stf2p): acts upstream of or within, NAS PMID:15218092

Further genes annotated to more specific terms (15):
ATP14 ATP16 ATP18 ATP19 ATP2 ATP20 ATP3 ATP4 ATP5 ATP6 ATP7 ATP8 ATP9 CAALFM_C203210WA CAALFM_C603130WA
